Structure: embryonic abdominal 1 neuromere
Species: Drosophila melanogaster
Database: Alliance of Genome Resources curated wild-type expression
Description: Any embryonic neuromere (FBbt:00052717) that is part of some abdominal segment 1 (FBbt:00000022).
Identifier: FBbt:00001093
Parent terms: is a embryonic abdominal neuromere; part of embryonic abdominal segment 1

Genes expressed here (2):
- Con (Connectin): (embryonic stage 16, RNA in situ) PMID:1979146
- Ubx (Ultrabithorax): (embryonic stage 14, immunohistochemistry) PMID:2575066
